Organism: Homo sapiens
Source: DSigDB
Evidence: approved drug, PubChem bioassay activity

Targets (2):
- KCNH2 (potassium voltage-gated channel subfamily H member 2): IC50 21.3796 uM; IC50 21.57 uM; IC50 22.9087 uM; IC50 23.0 uM
- HRH1 (histamine receptor H1): Ki 0.027 uM; IC50 0.078 uM

Compound: fexofenadine
